GO term: negative regulation of monocyte chemotaxis
Species: Mus musculus
Database: Gene Ontology annotations
Description: Any process that decreases the frequency, rate, or extent of monocyte chemotaxis.
Identifier: GO:0090027
Parent terms: is a negative regulation of leukocyte chemotaxis; is a negative regulation of mononuclear cell migration; is a regulation of monocyte chemotaxis
Regulates: negatively regulates monocyte chemotaxis
Aspect: biological process
Evidence codes: IDA direct assay; IEA electronic annotation; IMP mutant phenotype; ISO sequence orthology; ISS sequence or structural similarity

Genes annotated directly (6):
- Ccn3 (cellular communication network factor 3): involved in, ISS; IEA; ISO
- Dusp1 (dual specificity phosphatase 1): involved in, IEA; ISO
- Grem1 (gremlin 1, DAN family BMP antagonist): involved in, ISO
- Nbl1 (NBL1, DAN family BMP antagonist): involved in, IDA PMID:15528323
- Slamf8 (SLAM family member 8): acts upstream of or within, IMP PMID:25799045
- Slit2 (slit guidance ligand 2): involved in, ISO
